spondylometaepiphyseal dysplasia, short limb-hand type
Caenorhabditis elegans, Alliance of Genome Resources disease annotations

A spondyloepimetaphyseal dysplasia characterized by short stature, short limbs and hands, and typical radiological features which include platyspondyly, metaphyseal, and epiphyseal involvement, short tubular bones of the limbs, and abnormal calcification of cartilage that has material basis in homozygous or compound heterozygous mutation in the DDR2 gene on chromosome 1q23.3.

Identifier: DOID:0112196
Synonyms: SMED, Short Limb-Abnormal Calcification Type; SMED, short limb-hand type; SMED-SL; SMED-SL/AC; SMED type 2; SMED Type II
Parent terms: is a autosomal recessive disease; is a spondyloepimetaphyseal dysplasia; is a Dwarfism
Evidence codes: IEA electronic annotation

Associated genes (1):
- ddr-2 (Discoidin domain-containing receptor tyrosine kinase B): implicated via orthology, IEA based on DDR2 (Hsa)
